microRNA set: chr9 101337074 101343315
Species: Sus scrofa
Database: miEAA, miRBase Cluster precursor

microRNAs (3):
ssc-mir-9806-2, ssc-mir-9806-3, ssc-mir-9806-4
